GO term: death receptor agonist activity
Species: Bos taurus
Database: Gene Ontology annotations
Description: Interacting with a death receptor such that the proportion of death receptors in an active form is increased. Ligand binding to a death receptor often induces a conformational change to activate the receptor.
Identifier: GO:0038177
Synonyms: death receptor activator activity
Parent terms: is a receptor ligand activity
Aspect: molecular function
Evidence codes: ISS sequence or structural similarity

Genes annotated directly (1):
- EDA (ectodysplasin A): enables, ISS
